HES4
Homo sapiens, miEAA, NPInter mature

microRNAs (11):
- hsa-miR-1266-5p
- hsa-miR-1299
- hsa-miR-139-3p
- hsa-miR-149-3p
- hsa-miR-222-3p
- hsa-miR-3127-5p
- hsa-miR-455-3p
- hsa-miR-516b-3p
- hsa-miR-518c-3p
- hsa-miR-548v
- hsa-miR-875-3p
